GO term: pyruvate fermentation to lactate
Species: Candida tropicalis MYA-3404
Database: Gene Ontology annotations
Description: The anaerobic chemical reactions and pathways resulting in the breakdown of pyruvate into D-lactate or L-lactate.
Identifier: GO:0019244
Synonyms: lactate anabolism from pyruvate; lactate biosynthetic process from pyruvate; lactate formation from pyruvate; lactate synthesis from pyruvate
Parent terms: is a lactate metabolic process; is a pyruvate fermentation
Aspect: biological process
Evidence codes: IEA electronic annotation

Genes annotated directly (1):
- CTRG_01907 (SDR family oxidoreductase): acts upstream of or within, IEA
